# Myokymia

Organism: Homo sapiens
Source: Harmonizome dataset DisGeNET Gene-Phenotype Associations
Set type: phenotype
Association: gene-phenotype associations curated from genetic association studies
Measurement: genetic association by data aggregation from genome-wide association and other genetic association studies

Successive and rapid contractions of motor units associated with chronic nerve injury. The discharges arise from the peripheral aspects of regenerating nerves, and clinically impart a nearly continuous undulation of the body surface overlying the muscle. (Human Phenotype Ontology, HP_0002411)

Genes (17):
- ADCY5 (adenylate cyclase 5)
- ATXN3 (ataxin 3)
- CACNA1A (calcium voltage-gated channel subunit alpha1 A)
- CACNA1G (calcium voltage-gated channel subunit alpha1 G)
- GSN (gelsolin)
- HINT1 (histidine triad nucleotide binding protein 1)
- JAG1 (jagged canonical Notch ligand 1)
- KCNA1 (potassium voltage-gated channel subfamily A member 1)
- KCNA5 (potassium voltage-gated channel subfamily A member 5)
- KCNA6 (potassium voltage-gated channel subfamily A member 6)
- KCNQ2 (potassium voltage-gated channel subfamily Q member 2)
- LGI1 (leucine rich glioma inactivated 1)
- MORC2 (MORC family CW-type zinc finger 2)
- MPZ (myelin protein zero)
- PMP22 (peripheral myelin protein 22)
- PNKD (PNKD metallo-beta-lactamase domain containing)
- UCHL1 (ubiquitin C-terminal hydrolase L1)

Link: https://www.disgenet.org/browser/0/1/0/C0474520
